# mitochondrial complex IV deficiency, nuclear type 14

Organism: Homo sapiens
Source: GenCC gene-disease validity submissions

Genes (1):
- COA3 (cytochrome c oxidase assembly factor 3): limited (unknown, Labcorp Genetics (formerly Invitae)) PMID:25604084

Identifier: MONDO:0033649
